# clathrin

Organism: Homo sapiens
Source: Harmonizome dataset Phosphosite Textmining Biological Term Annotations
Set type: biological term
Association: protein-biological term associations by occurrence of biological term in abstracts of publications describing phosphosite on protein
Measurement: association by text-mining

Genes (60):
- ARRB2 (arrestin beta 2)
- CD3G (CD3 gamma subunit of T-cell receptor complex)
- CLTC (clathrin heavy chain)
- STK39 (serine/threonine kinase 39)
- AURKA (aurora kinase A)
- F2R (coagulation factor II thrombin receptor)
- KCNE1 (potassium voltage-gated channel subfamily E regulatory subunit 1)
- SYK (spleen associated tyrosine kinase)
- WASL (WASP like actin nucleation promoting factor)
- AP2B1 (adaptor related protein complex 2 subunit beta 1)
- TACC3 (transforming acidic coiled-coil containing protein 3)
- OPRD1 (opioid receptor delta 1)
- OXSR1 (oxidative stress responsive kinase 1)
- VCP (valosin containing protein)
- PACS1 (phosphofurin acidic cluster sorting protein 1)
- GRIA1 (glutamate ionotropic receptor AMPA type subunit 1)
- SYT1 (synaptotagmin 1)
- NUMB (NUMB endocytic adaptor protein)
- GRIA2 (glutamate ionotropic receptor AMPA type subunit 2)
- WNK1 (WNK lysine deficient protein kinase 1)
- AP2M1 (adaptor related protein complex 2 subunit mu 1)
- PACSIN1 (protein kinase C and casein kinase substrate in neurons 1)
- HGS (hepatocyte growth factor-regulated tyrosine kinase substrate)
- L1CAM (L1 cell adhesion molecule)
- HIP1 (huntingtin interacting protein 1)
- EGFR (epidermal growth factor receptor)
- ATP1A1 (ATPase Na+/K+ transporting subunit alpha 1)
- CTTN (cortactin)
- LDLRAP1 (low density lipoprotein receptor adaptor protein 1)
- AQP2 (aquaporin 2)
- GABRG2 (gamma-aminobutyric acid type A receptor subunit gamma2)
- MC4R (melanocortin 4 receptor)
- SLC9A3 (solute carrier family 9 member A3)
- MAPK1 (mitogen-activated protein kinase 1)
- SNAP91 (synaptosome associated protein 91)
- C5AR1 (complement C5a receptor 1)
- GGA3 (golgi associated, gamma adaptin ear containing, ARF binding protein 3)
- NTRK1 (neurotrophic receptor tyrosine kinase 1)
- APPL1 (adaptor protein, phosphotyrosine interacting with PH domain and leucine zipper 1)
- CAV1 (caveolin 1)
- AGTR1 (angiotensin II receptor type 1)
- CLTB (clathrin light chain B)
- PIP5K1C (phosphatidylinositol-4-phosphate 5-kinase type 1 gamma)
- GABRB3 (gamma-aminobutyric acid type A receptor subunit beta3)
- DNM1 (dynamin 1)
- MPZ (myelin protein zero)
- ARRB1 (arrestin beta 1)
- LRP6 (LDL receptor related protein 6)
- P2RY1 (purinergic receptor P2Y1)
- AQP4 (aquaporin 4)
- DNM2 (dynamin 2)
- TRPV5 (transient receptor potential cation channel subfamily V member 5)
- AMPH (amphiphysin)
- DAPP1 (dual adaptor of phosphotyrosine and 3-phosphoinositides 1)
- MUC1 (mucin 1, cell surface associated)
- GJA1 (gap junction protein alpha 1)
- DAB2 (DAB adaptor protein 2)
- GRIN2B (glutamate ionotropic receptor NMDA type subunit 2B)
- MAPK3 (mitogen-activated protein kinase 3)
- TOM1L1 (target of myb1 like 1 membrane trafficking protein)
